Transcription factor: CREB5 (cAMP responsive element binding protein 5)
Species: Homo sapiens
Database: ChEA3 tissue library, osteoblast
Content: genes co-expressed with the factor in samples of this tissue

Co-expressed genes (300):
B4GALT4 COXFA4L2 ERRFI1 GRB14 BMP6 FGL2 PPP1R14C TEK PTPRH ENKUR UAP1 SLAMF9 CA9 DLX4 ISM2 TREM1 NTS TAF9B OFD1P5Y KISS1R IL13RA2 RP1-229K20.5 RPL17P50 IGSF9B RP11-155G14.5
ERO1A SLC6A4 IGLON5 KCTD11 LCE3D KRT33B NXPH4 CH17-13I23.2 NDRG1 CD55 PCOLCE2 CTB-60B18.17 SPINT4 CREG2 DLK1 TPBGL SERPINE1 RP11-441M10.1 RET ZP1 PLAT CNOT8 BPNT2 LCN1 C2orf72
CTB-60B18.15 DNASE1L3 LINC03040 COL22A1 ADRA2B HILPDA MMP19 TCAF2P1 DHRS9 PFKFB3 CRLF1 SLC2A13 MUC13 MGAT5 S100B LRRC8C DLX3 SLC16A1 RP11-432I13.6 PAICSP6 ENO2 IL33 GFRA2 VLDLR CASKIN1
OR1J4 CGB3 LLPHP1 RP11-686N4.1 TSPY2 AC008694.3 EEF1A2 XXBAC-BPG541D20.6 XXBAC-BCX360G3.2 XXBAC-BPG554J19.2 NTF4 GABBR2 IFNE EFNA3 ATP1A3 HSD3B7 ANPEP ARFGEF3 F3 NMNAT2 ATG9B ITPR1 MMP10 SDAD1P4 DAW1
MTND2P19 P4HA1 TIMP3 SRD5A3 LHB SYTL3 CTAGE6 SLC2A5 GNRH1 RP11-61L23.2 CTB-60B18.6 ZNF541 SPRY3 PTHLH GPAM NPTX1 STK35 WNT9A EIF4EP4 ALG1L2 AKR7A2P1 KRT18P56 PDE4C PLA2G2A RP11-304F15.5
BICDL2 TSKS ALK CFAP20DC SYT7 KLF10 INSIG2 STAMBP AQP10 LRRC10B FAM13A OLFM1 APLN GYS1 MXI1 MT3 CCT6P4 ADGRL4 PPP1R3C PLOD2 OR4D6 RP11-491H9.4 ADPRHL1 SPAG4 PRELP
PNMA2 ZNF474 KDM7A RIMKLA LXN MCHR1 LOX FGF11 ARL6 ADTRP PAQR9 B4GALT1 GBE1 CDA ADAMTS20 ADSS1 AGPAT4 GLYATL2 CLDN14 SYNPO CTB-60B18.10 C10orf90 OR1J2 ZNF395 PGF
PTPN22 RP11-474D14.2 AC008268.2 ANKRD37 CRACR2B KCNA7 GJC2 RHCG SYNGR3 OPN1SW BRD7P6 KCTD9 PODXL ZBTB8OSP1 CAMKK1 SMIM21 ANGPTL4 GPI WFIKKN1 NIM1K NIPAL3 GLYATL1 RP11-93K22.1 LY6K PIGCP1
PICALM ADAM1A KRT8P43 NDNF APOA4 EGLN1 PRKAA2 GPER1 FAM162A BZW1 HTR5A KDM3A PFKFB4 GRIN1 ACOT11 BNIP3 MNMIP1 APAF1 PIGA GPR146 ZNF680P1 NDUFB9P2 FEM1C PPP1R3G ICAM5
RGS20 AC008264.4 SLCO4A1 RP11-77P16.3 PGK1 POFUT4 BIRC2 NLRP3P1 HLA-J FIBCD1 HLTF PKP3 IGFBP3 CHD1L UBA6 CGB8 GAB3 IGKV1D-37 MTCO1P7 SLC9B1P1 TRAV15 BNIP3L CDON QRFP RP11-107C16.2
RP11-10A14.8 RP11-232A1.2 CGB2 CFAP96 RP11-196G11.1 MYOM3 SLC2A1 STAC2 C12orf56 CD59 RP11-249L12.1 CSPG5 SEMG1 TUBGCP5 DEPP1 RNF185 RAB40A PSMC1P5 LRRFIP1 ALDOC CTD-2194F4.2 LOXL3 LMO4 MTND1P34 CA12
UBL3 SLC38A5 OR1Q1 RP11-618M23.1 ECEL1 FRG2HP NEUROD4 RP11-335E14.1 OSCAR IPMK CTB-60B18.22 ADGRG1 TAS1R1 TATDN2P3 TNS1 RP11-372E1.7 ESYT3 HTR6 ZPLD1 C1QL3 MCF2L OR10W1 WFDC3 MORF4L1P7 PMEPA1
